# abnormal renal reabsorbtion

Organism: Mus musculus (genes given as human orthologs)
Source: Harmonizome dataset MPO Gene-Phenotype Associations
Set type: phenotype
Association: gene-phenotype associations from phenotyping studies of knockout mice
Measurement: association by various assays depending on phenotype

any anomaly in the two-step process beginning with the active or passive extraction of substances (such as water, glucose, oligopeptides, amino acids, sodium (Na+) and other ions) from the renal tubule fluid into the renal interstitium, and the subsequent transport of these substances out of the renal interstitium back into the bloodstream; reabsorbtion begins in the proximal convoluted tubules and continues in the loop of Henle, distal convoluted tubules, and collecting tubules (Mammalian Phenotype Ontology, MP_0010107)

Genes (28):
CAV1 PHEX SLC5A10 SLC5A1 CLDN2 SLC2A9 HNF1A TRPV5 ADCY6 SLC5A2 KCNK1 SLC12A1 NR3C2 SLC9A3 FGF23 AKR1B1 SLC4A9 CYP4A11 CLDN16 SLC22A5 NPPA SLC15A2 SLC6A18 CLDN4 CLCN5
SLC13A1 SLC4A4 NOS1

Link: http://www.informatics.jax.org/searches/Phat.cgi?id=MP:0010107
